adenylate cyclase activator activity
Sus scrofa, Gene Ontology annotations

Binds to and increases the activity of adenylate cyclase.

Identifier: GO:0010856
Parent terms: is a cyclase activator activity; is a adenylate cyclase regulator activity
Aspect: molecular function
Evidence codes: IEA electronic annotation; ISS sequence or structural similarity

Genes annotated directly (2):
- RAF1 (Raf-1 proto-oncogene, serine/threonine kinase): enables, IEA
- GNAS (GNAS complex locus): enables, IEA; ISS
